Organism: Bos taurus
Source: Gene Ontology annotations
Aspect: molecular function
Evidence codes: IBA biological aspect of ancestor; IEA electronic annotation; ISS sequence or structural similarity

Genes annotated directly (5):
- FABP1 (fatty acid binding protein 1): enables, IEA
- NPC2 (NPC intracellular cholesterol transporter 2): enables, IEA
- OSBP (oxysterol binding protein): enables, IBA; IEA
- OSBP2 (oxysterol binding protein 2): enables, IEA
- SCAP (SREBF chaperone): enables, IEA; ISS

Further genes annotated to more specific terms (39):
- SYP (synaptophysin)
- A0AAA9SJ06
- SLC38A9 (solute carrier family 38 member 9)
- GPR141 (G protein-coupled receptor 141)
- OSBPL8 (oxysterol binding protein like 8)
- OSBPL10 (oxysterol binding protein like 10)
- APOD (apolipoprotein D)
- SCARB2 (scavenger receptor class B member 2)
- OSBPL7 (oxysterol binding protein like 7)
- CD81 (CD81 molecule)
- CAV1 (caveolin 1)
- SOAT2
- TMEM97 (transmembrane protein 97)
- GPR183 (G protein-coupled receptor 183)
- OSBPL3 (oxysterol binding protein like 3)
- PTCH1 (patched 1)
- OSBPL5 (oxysterol binding protein like 5)
- STARD4 (StAR related lipid transfer domain containing 4)
- PMP2 (peripheral myelin protein 2)
- SMO (smoothened, frizzled class receptor)
- STARD5 (StAR related lipid transfer domain containing 5)
- LOC132345653 (STARD3 N-terminal-like protein)
- OSBPL2 (oxysterol binding protein like 2)
- INSIG1 (insulin induced gene 1)
- APOA2 (apolipoprotein A2)
- APOA1 (apolipoprotein A1)
- NINJ2 (ninjurin 2)
- STAR (steroidogenic acute regulatory protein)
- VDAC1 (voltage dependent anion channel 1)
- LOC615640
- TCAP (titin-cap)
- STARD3NL (STARD3 N-terminal like)
- ERLIN1 (ER lipid raft associated 1)
- GRAMD1C (GRAM domain containing 1C)
- SIDT1 (SID1 transmembrane family member 1)
- STING1 (stimulator of interferon response cGAMP interactor 1)
- GAS1 (growth arrest specific 1)
- VDAC2 (voltage dependent anion channel 2)
- NFE2L1 (NFE2 like bZIP transcription factor 1)

GO term: sterol binding
Binding to a sterol, a steroid containing a hydroxy group in the 3 position, closely related to cholestan-3-ol.
Identifier: GO:0032934
Parent terms: is a steroid binding
Child terms with annotated genes: oxysterol binding (10); cholesterol binding (34)
